Plasmodium Dihydroorotate dehydrogenase (Malaria DHOdehase)
Therapeutic Target Database, successful target

Gene: Malaria DHOdehase
Synonyms: PFF0160c; Mitochondrially bound dihydroorotate-ubiqui oxidoreductase; Dihydroorotate oxidase of Plasmodium falciparum; Dihydroorotate dehydrogenase of Plasmodium falciparum; DHOdehase of Plasmodium falciparum; DHODase; DHODH of Plasmodium falciparum; DHOD
Class: CH-CH donor oxidoreductase
EC number: EC 1.3.5.2
Function: Catalyzes the conversion of dihydroorotate to orotate with quinone as electron acceptor.

Drugs by highest clinical status
Approved: Atovaquone (inhibitor); Leflunomide (inhibitor); Artemisinin (inhibitor); Teriflunomide (inhibitor)
Phase 3: Avastin+/-Tarceva (inhibitor)
Investigative: Dichloroallyl lawsone (inhibitor); Antiproliferative Agent A771726 (inhibitor); 3-hydroxy-2-phenylquinoline-4-carboxylic acid (inhibitor); N-(4-bromo-2-methylphenyl)-2-naphthamide (inhibitor); Triazine (inhibitor); Dichloroally-lawsone (inhibitor); 2-(3-(3,5-dichlorophenyl)ureido)benzoic acid (inhibitor); Diethyl 2-((biphenyl-3-ylamino)methylene)malonate (inhibitor); 2-(2-bromo-2-naphthamido)benzoic acid (inhibitor); Antimycin A (inhibitor); 2-(2-naphthamido)benzoic acid (inhibitor); Ethyl 3-(biphenyl-3-ylamino)-2-cyanoacrylate (inhibitor); N-(Biphenyl-4-yl)-2-cyano-3-hydroxybut-2-enamide (inhibitor); Cinchoninic acid (inhibitor); DSM1 (inhibitor); NSC 665564 (inhibitor); 3,6,9,12,15-PENTAOXATRICOSAN-1-OL (inhibitor); LY214352 (inhibitor); DSM2 (inhibitor); 5,8-hydroxy-naphthoquinone (inhibitor); N-(3,5-dichlorophenyl)-2-methyl-3-nitrobenzamide (inhibitor); Salicylhydroxamic acid (inhibitor); GNF-PF-85 (inhibitor); Plumbagin (inhibitor); 2-[(biphenyl-4-carbonyl)-amino]-benzoic acid (inhibitor); Orotic acid (inhibitor); 1-hydroxy-2-dodecyl-4(1H)quinolone (inhibitor); Decylamine-N,N-Dimethyl-N-Oxide (inhibitor); Isoxazol (inhibitor); Cyanide (inhibitor); Polyporic acid (inhibitor); Undecylamine-n,n-dimethyl-n-oxide (inhibitor); Dihydroorotate (inhibitor); Redoxal (inhibitor); Orotate (inhibitor); 1,4-Naphthoquinone (inhibitor); 5-Fluoro orotate (inhibitor); 8-aminoquinolines (inhibitor); Lauryl Dimethylamine-N-Oxide (inhibitor); B-Octylglucoside (inhibitor); Acetate Ion (inhibitor)
